# Prostate_Rothermund05_15genes

Organism: Homo sapiens
Source: GeneSigDB
Tissue: Prostate
Study organism: Human
Platform: Custom cDNA Array
Source paper: PMID 15790403, Table11

Table 1 Highly expressed Casodex responsive genes in the LNCaP model. Data show fold-increase in gene expression over reference samples. Each datum point represents mean ñ SE from 3 independent experiments.

Genes (11):
ACSL1, CCNG2, CD9, H2BC21, MME, MYO6, RARB, ROM1, SNAP25, SPINT2, UAP1
